InterPro Predicted Protein Domain Annotations
Organism: Homo sapiens
Source: Harmonizome
Protein domains predicted for gene products based on sequence similarity to known domain signatures

## Transmembrane protein 247
Genes: TMEM247

## Folliculin-interacting protein, middle domain
Genes: FNIP1, FNIP2

## Axin interactor, dorsalization-associated protein, N-terminal
Genes: AIDA

## Glutamine amidotransferase type 2 domain
Genes: ASNS, ASNSD1, GFPT1, GFPT2, PPAT

## Secreted frizzled-related protein 1
Genes: SFRP1

## Interleukin-12 beta, central domain
Genes: IL12B

## tRNA (guanine-N1-)-methyltransferase, N-terminal
Genes: SPOUT1, MRM1, MRM3, TARBP1

## MOZART2 family
Genes: MZT2A, MZT2B

## Ribulose-phosphate 3-epimerase
Genes: RPE, RPEL1

## Branched-chain alpha-ketoacid dehydrogenase kinase/Pyruvate dehydrogenase kinase, N-terminal
Genes: BCKDK, PDK1, PDK2, PDK3, PDK4

## Prostaglandin D receptor
Genes: PTGDR

## Ribosomal protein S2, conserved site
Genes: MRPS2, RPSA

## SUN domain-containing protein 1
Genes: SUN1

## Saposin-like type B, 1
Genes: PSAP, PSAPL1, SFTPB

## Sushi repeat-containing protein SRPX2
Genes: SRPX2

## Argininosuccinate synthetase, catalytic/multimerisation domain body
Genes: ASS1

## A-kinase anchor protein 28kDa
Genes: AKAP14

## RNA polymerase subunit RPB10
Genes: POLR2L

## Axonemal dynein light chain
Genes: AXDND1, DNALI1

## Carbonic anhydrase-related protein 10
Genes: CA10

## Protoporphyrinogen oxidase, C-terminal domain
Genes: PPOX

## Proteasome assembly chaperone 3
Genes: PSMG3

## Biliverdin reductase A
Genes: BLVRA

## 6-phosphogluconate dehydrogenase, C-terminal
Genes: PGD

## Insulin-like growth factor-binding protein 1
Genes: IGFBP1

## Glycoside hydrolase, family 30
Genes: GBA1

## NADH dehydrogenase [ubiquinone] (complex I), alpha subcomplex subunit 1
Genes: NDUFA1

## Cold-shock conserved site
Genes: CARHSP1, CSDC2, CSDE1, YBX1, YBX2, YBX3

## Zinc finger, RING-H2-type
Genes: RBX1, RNF7

## Pre-T-cell antigen receptor
Genes: PTCRA

